ingression involved in gastrulation with mouth forming second
Rattus norvegicus, Gene Ontology annotations

The migration of individual cells into the embryo involved in deuterostomic gastrulation.

Identifier: GO:0055111
Parent terms: is a cell migration involved in gastrulation; part of gastrulation with mouth forming second
Aspect: biological process
Evidence codes: ISO sequence orthology

Genes annotated directly (1):
- Crb2 (crumbs cell polarity complex component 2): involved in, ISO
